Gene list: Pre-NOTCH Expression And Processing R-HSA-1912422
Species: Homo sapiens
Database: Enrichr library Reactome 2022
Set type: genes taking part in a curated pathway
Resource: https://reactome.org/download-data

Genes (78):
AGO4, MOV10, ELF3, H2AC7, MAML3, NOTCH4, RBPJ, H2BC26, H2AJ, H2BC4, ATP2A1, H2BC5, ST3GAL4, CCND1, H3-3B, AGO2, H2BC3, KAT2B, JUN, RAB6A, H2AC20, MFNG, E2F3, H3C13, H2BC12L,
AGO1, H3C7, EP300, H2BC1, H2AC4, SNW1, POGLUT1, H4C15, SIRT6, ST3GAL3, H2BC13, TNRC6C, H2BC21, H2AB1, H2BC11, TNRC6A, H2AC19, H2AZ2, H2BC9, H2BC12, CREBBP, E2F1, SEL1L, ST3GAL6, KAT2A,
H2BC14, RUNX1, TNRC6B, AGO3, FURIN, LFNG, MAMLD1, ATP2A3, POFUT1, TFDP1, B4GALT1, H2AC6, H2AC14, H2BC17, RFNG, ATP2A2, NOTCH1, TMED2, MAML1, NOTCH3, NOTCH2, TFDP2, H2BC15, MAML2, PRKCI,
H2AZ1, TP53, H2AX
